Transcription factor: Smarca4 (SWI/SNF related, matrix associated, actin dependent regulator of chromatin, subfamily a, member 4) (part 5 of 5)
Species: Mus musculus
Database: TFLink, small- and large-scale evidence

Targets, continued:
Smn1 Smndc1 Smo Smoc1 Smoc2 Smok2a Smok2b Smok3c Smox Smpd1 Smpd2 Smpd3 Smpd4 Smpd5 Smpdl3b Smpx Sms Smtn Smtnl1 Smtnl2 Smu1 Smurf1 Smurf2 Smyd1 Smyd2
Smyd3 Smyd4 Smyd5 Snai1 Snai2 Snai3 Snap23 Snap29 Snap47 Snap91 Snapc1 Snapc2 Snapc3 Snapc4 Snapc5 Snapin Snca Sncaip Sncb Sncg Snd1 Sned1 Snf8 Snhg11 Snhg16
Snip1 Snn Snorc Snph Snrk Snrnp200 Snrnp25 Snrnp27 Snrnp35 Snrnp40 Snrnp48 Snrnp70 Snrpa Snrpa1 Snrpb Snrpb2 Snrpc Snrpd1 Snrpd2 Snrpd3 Snrpe Snrpf Snrpg Snrpn Snta1
Sntb1 Sntb2 Sntg1 Sntg2 Sntn Snu13 Snupn Snurf Snw1 Snx1 Snx10 Snx11 Snx12 Snx13 Snx14 Snx15 Snx16 Snx17 Snx18 Snx19 Snx2 Snx20 Snx21 Snx22 Snx24
Snx25 Snx27 Snx29 Snx3 Snx30 Snx31 Snx32 Snx33 Snx4 Snx5 Snx6 Snx7 Snx8 Snx9 Soat1 Soat2 Sobp Socs1 Socs2 Socs3 Socs4 Socs5 Socs6 Socs7 Sod1
Sod2 Sod3 Sofu1 Sohlh1 Sohlh2 Son Sorbs1 Sorbs2 Sorbs3 Sorcs1 Sorcs2 Sorcs3 Sord Sorl1 Sort1 Sos1 Sos2 Sowaha Sowahb Sowahc Sowahd Sox1 Sox10 Sox11 Sox12
Sox13 Sox14 Sox15 Sox17 Sox18 Sox2 Sox21 Sox30 Sox4 Sox5 Sox6 Sox7 Sox8 Sox9 Sp1 Sp100 Sp110 Sp140l2 Sp2 Sp3 Sp4 Sp5 Sp6 Sp7 Sp9
Spa17 Spaar Spaca1 Spaca3 Spaca4 Spaca6 Spaca7 Spaca7b Spaca9 Spag1 Spag11 Spag16 Spag17 Spag4 Spag5 Spag6 Spag7 Spag8 Spag9 Spam1 Sparc Sparcl1 Spart Spast Spata1
Spata13 Spata17 Spata18 Spata19 Spata2 Spata20 Spata22 Spata24 Spata2l Spata3 Spata31 Spata31d1e Spata31e2 Spata32 Spata33 Spata4 Spata45 Spata46 Spata6 Spata6l Spata7 Spats1 Spats2 Spats2l Spc24
Spc25 Spcs1 Spcs2 Spcs3 Spdef Spdl1 Spdya Spdye4a Spdye4b Spdye4c Specc1 Specc1l Spef1 Spef1l Spef2 Speg Spem1 Spem2 Spesp1 Spg11 Spg21 Spg7 Sphk1 Sphk2 Sphkap
Spi1 Spib Spic Spice1 Spidr Spin1 Spin2c Spin4 Spindoc Spink1 Spink10 Spink13 Spink2 Spink4 Spint1 Spint2 Spint3 Spint4 Spint5 Spire1 Spire2 Spmap2 Spmap2l Spmip1 Spmip11
Spmip2 Spmip6 Spmip7 Spmip8 Spn Spns1 Spns2 Spns3 Spo11 Spocd1 Spock1 Spock2 Spock3 Spon1 Spon2 Spop Spopl Spout1 Spp1 Spp2 Sppl2a Sppl2b Sppl2c Sppl3 Spr
Spred1 Spred2 Spred3 Spring1 Sprn Sprr1a Sprr2e Sprr2j-ps Sprr2k Sprtn Spry1 Spry2 Spry4 Spryd3 Spryd4 Spryd7 Spsb1 Spsb2 Spsb3 Spsb4 Spta1 Sptan1 Sptb Sptbn1 Sptbn2
Sptbn4 Sptlc1 Sptlc2 Sptssa Sptssb Spty2d1 Spx Spz1 Sqle Sqor Sqstm1 Sra1 Srarp Srbd1 Src Srcap Srcin1 Srd5a1 Srd5a2 Srd5a3 Srebf1 Srebf2 Srek1ip1 Srf Srfbp1
Srgap1 Srgap2 Srgap3 Srgn Sri Srl Srm Srms Srp14 Srp19 Srp68 Srp72 Srp9 Srpk1 Srpk2 Srpk3 Srpra Srprb Srpx Srr Srrd Srrm1 Srrm2 Srrm3 Srrm4
Srrt Srsf1 Srsf10 Srsf11 Srsf12 Srsf2 Srsf3 Srsf4 Srsf5 Srsf6 Srsf7 Srsf9 Srxn1 Ss18 Ss18l1 Ss18l2 Ssb Ssbp1 Ssbp2 Ssbp3 Ssbp4 Ssc4d Ssc5d Ssh1 Ssh2
Ssh3 Ssmem1 Ssna1 Sspn Sspo Ssr1 Ssr2 Ssr3 Ssr4 Ssrp1 Sst Sstr2 Sstr3 Sstr4 Sstr5 Ssu2 Ssu72 Ssx2ip St13 St14 St18 St3gal2 St3gal3 St3gal4 St3gal5
St3gal6 St6gal1 St6gal2 St6galnac2 St6galnac3 St6galnac4 St6galnac5 St6galnac6 St7 St7l St8sia1 St8sia2 St8sia3 St8sia4 St8sia5 St8sia6 Stab1 Stab2 Stac Stac2 Stac3 Stag1 Stag2 Stag3 Stam
Stam2 Stambp Stambpl1 Stap1 Stap2 Stard10 Stard13 Stard3 Stard3nl Stard4 Stard5 Stard6 Stard7 Stard8 Stard9 Stat3 Stat5a Stat5b Stat6 Stau1 Stau2 Stbd1 Stc1 Stc2 Steap1
Steap2 Steap3 Steap4 Stfa1 Stfa2 Stfa2l1 Stfa3 Stil Stim1 Stim2 Stimate Sting1 Stip1 Stk10 Stk11 Stk11ip Stk16 Stk17b Stk24 Stk25 Stk26 Stk3 Stk31 Stk32a Stk32b
Stk32c Stk33 Stk35 Stk36 Stk38 Stk38l Stk39 Stk4 Stk40 Stkld1 Stmn1 Stmn2 Stmn4 Stmnd1 Stn1 Stom Stoml1 Stoml2 Ston1 Ston2 Stox1 Stox2 Stpg1 Stpg2 Stpg3
Stpg4 Stra6 Stra6l Stra8 Strada Stradb Strap Strbp Strc Strip1 Strip2 Strn Strn3 Strn4 Stt3a Stt3b Stub1 Stum Stx11 Stx12 Stx16 Stx17 Stx18 Stx19 Stx1a
Stx1b Stx2 Stx3 Stx4a Stx5a Stx6 Stx7 Stx8 Stxbp1 Stxbp2 Stxbp3 Stxbp4 Stxbp5 Stxbp5l Stxbp6 Styk1 Styx Styxl1 Styxl2 Sub1 Sucla2 Suclg1 Suclg2 Sucnr1 Suco
Suds3 Sufu Sugct Sugp1 Sugp2 Sugt1 Sulf1 Sulf2 Sult1a1 Sult1c1 Sult1d1 Sult2b1 Sult4a1 Sult5a1 Sult6b1 Sult6b2 Sumf1 Sumf2 Sumo1 Sumo2 Sumo3 Sun1 Sun2 Sun3 Suox
Supt16 Supt20 Supt3 Supt4a Supt5 Supt6 Supt7l Supv3l1 Surf1 Surf2 Surf4 Surf6 Susd1 Susd2 Susd3 Susd4 Susd5 Susd6 Suv39h1 Suv39h2 Suz12 Sv2a Sv2b Sv2c Svbp
Svep1 Svil Svip Svop Svopl Svs6 Swap70 Swi5 Swsap1 Swt1 Syap1 Sybu Syce1 Syce1l Syce2 Syce3 Sycn Sycp1 Sycp2 Sycp2l Sycp3 Syde1 Syde2 Syf2 Syk
Sympk Syn1 Syn2 Syn3 Syna Sync Syncrip Syndig1 Syndig1l Syne1 Syne2 Syne3 Syne4 Syngap1 Syngr1 Syngr2 Syngr3 Syngr4 Synj1 Synj2 Synj2bp Synm Synpo Synpo2 Synpo2l
Synpr Synrg Syp Sypl1 Sypl2 Sys1 Syt1 Syt10 Syt11 Syt12 Syt13 Syt14 Syt15 Syt16 Syt2 Syt3 Syt4 Syt5 Syt6 Syt7 Syt8 Syt9 Sytl1 Sytl2 Syvn1
Szrd1 Szt2 T Taar7a Tab1 Tab2 Tab3 Tac1 Tac2 Tac4 Tacc1 Tacc2 Tacc3 Taco1 Tacr1 Tacr2 Tacr3 Tacstd2 Tada1 Tada2a Tada2b Tada3 Taf1 Taf10 Taf11
Taf12 Taf13 Taf15 Taf1a Taf1b Taf1c Taf1d Taf3 Taf4 Taf4b Taf5 Taf5l Taf6 Taf6l Taf7l Taf7l2 Taf8 Taf9 Taf9b Tafa1 Tafa2 Tafa3 Tafa4 Tafa5 Tagap
Tagln Tagln2 Tagln3 Tal1 Tal2 Taldo1 Tamalin Tamm41 Tanc1 Tanc2 Tango2 Tango6 Tank Taok1 Taok2 Taok3 Tap1 Tap2 Tapbp Tapbpl Tapt1 Tarbp1 Tarbp2 Tardbp Tarm1
Tars1 Tars2 Tars3 Tas1r1 Tas1r2 Tas2r105 Tas2r125 Tas2r137 Tas2r138 Tas2r140 Tas2r4 Tasl2 Tasor Tasor2 Tasp1 Tatdn1 Tatdn2 Tatdn3 Tax1bp1 Tax1bp3 Taz Tbata Tbc1d1 Tbc1d10a Tbc1d10b
Tbc1d10c Tbc1d12 Tbc1d13 Tbc1d14 Tbc1d15 Tbc1d16 Tbc1d17 Tbc1d19 Tbc1d2 Tbc1d20 Tbc1d22a Tbc1d22b Tbc1d23 Tbc1d24 Tbc1d25 Tbc1d2b Tbc1d30 Tbc1d31 Tbc1d32 Tbc1d4 Tbc1d5 Tbc1d7 Tbc1d8 Tbc1d8b Tbc1d9
Tbc1d9b Tbca Tbcb Tbcc Tbccd1 Tbcd Tbce Tbcel Tbck Tbk1 Tbkbp1 Tbl1x Tbl1xr1 Tbl2 Tbl3 Tbp Tbpl1 Tbr1 Tbrg1 Tbrg4 Tbx1 Tbx10 Tbx15 Tbx18 Tbx19
Tbx2 Tbx20 Tbx21 Tbx3 Tbx4 Tbx5 Tbx6 Tbxa2r Tbxas1 Tc2n Tcaf1 Tcaf3 Tcaim Tcam1 Tcap Tcea1 Tcea2 Tcea3 Tceal1 Tceal3 Tceal5 Tceal6 Tceal8 Tceal9 Tceanc
Tceanc2 Tcerg1 Tcerg1l Tcf12 Tcf15 Tcf19 Tcf20 Tcf21 Tcf23 Tcf24 Tcf25 Tcf3 Tcf4 Tcf7 Tcf7l2 Tcfl5 Tchp Tcim Tcirg1 Tcl1 Tcl1b1 Tcn2 Tcof1 Tcp1 Tcp11
Tcp11l1 Tcp11l2 Tcstv6a Tcta Tcte2 Tctn1 Tctn3 Tdg Tdh Tdo2 Tdp1 Tdp2 Tdrd1 Tdrd12 Tdrd3 Tdrd5 Tdrd6 Tdrd7 Tdrd9 Tdrkh Tdrp Tead2 Tead3 Tec Tecpr1
Tecpr2 Tecr Tecta Tedc1 Tedc2 Teddm1a Teddm2 Tef Tefm Tek Tekt1 Tekt2 Tekt3 Tekt5 Tektl1 Telo2 Ten1 Tenm1 Tenm2 Tenm3 Tenm4 Tent2 Tent4a Tent4b Tent5a
Tent5b Tent5c Tent5d Tep1 Tepsin Terb1 Terb2 Terf1 Terf2 Terf2ip Tert Tes Tesc Tescl Tesk1 Tesk2 Tesmin Tespa1 Tet1 Tet2 Tet3 Tex10 Tex101 Tex11 Tex12
Tex13c1 Tex14 Tex15 Tex19.1 Tex2 Tex22 Tex26 Tex261 Tex264 Tex29 Tex30 Tex38 Tex44 Tex46 Tex48 Tex50 Tex52 Tex54 Tex9 Tfam Tfap2b Tfap2c Tfap2e Tfap4 Tfb1m
Tfb2m Tfcp2 Tfcp2l1 Tfdp1 Tfdp2 Tfe3 Tfeb Tfec Tff1 Tff2 Tff3 Tfg Tfip11 Tfpi Tfpi2 Tfpt Tfr2 Tfrc Tg Tgds Tgfa Tgfb1 Tgfb1i1 Tgfb2 Tgfb3
Tgfbi Tgfbr1 Tgfbr2 Tgfbr3 Tgfbr3l Tgfbrap1 Tgif1 Tgif2 Tgm1 Tgm2 Tgm3 Tgm4 Tgm5 Tgm6 Tgoln1 Tgs1 Tgtp1 Tgtp2 Th Tha1 Thada Thap1 Thap11 Thap12 Thap2
Thap3 Thap4 Thap7 Thbd Thbs1 Thbs2 Thbs3 Thbs4 Them4 Them5 Them6 Them7 Themis Themis2 Themis3 Thg1l Thnsl1 Thnsl2 Thoc1 Thoc2 Thoc2l Thoc3 Thoc6 Thoc7 Thop1
Thpo Thra Thrap3 Thrb Thsd1 Thsd4 Thsd7a Thsd7b Thtpa Thumpd1 Thumpd2 Thumpd3 Thy1 Thyn1 Tia1 Tial1 Tiam1 Tiam2 Ticam1 Ticam2 Ticrr Tie1 Tifa Tifab Tigar
Tigd2 Tigd3 Tigd5 Tigit Timcc Timd2 Timeless Timm10 Timm10b Timm13 Timm17a Timm17b Timm21 Timm22 Timm23 Timm29 Timm44 Timm50 Timm8a1 Timm8b Timm9 Timmdc1 Timp1 Timp2 Timp3
Timp4 Tinagl1 Tinf2 Tiparp Tipin Tiprl Tirap Tjap1 Tjp1 Tjp2 Tjp3 Tk1 Tk2 Tkfc Tkt Tktl2 Tlcd1 Tlcd2 Tlcd3a Tlcd3b Tlcd4 Tlcd5 Tldc2 Tle1 Tle2
Tle3 Tle4 Tle5 Tle6 Tle7 Tlk1 Tlk2 Tll1 Tll2 Tln1 Tln2 Tlnrd1 Tlr1 Tlr11 Tlr12 Tlr13 Tlr2 Tlr3 Tlr4 Tlr5 Tlr6 Tlr7 Tlr8 Tlr9 Tlx2
Tlx3 Tm2d1 Tm2d2 Tm2d3 Tm4sf1 Tm4sf19 Tm4sf5 Tm6sf1 Tm6sf2 Tm7sf2 Tm7sf3 Tm9sf1 Tm9sf2 Tm9sf3 Tm9sf4 Tma16 Tma7 Tmbim1 Tmbim4 Tmbim6 Tmc2 Tmc3 Tmc4 Tmc5 Tmc6
Tmc7 Tmc8 Tmcc1 Tmcc2 Tmcc3 Tmco1 Tmco4 Tmco6 Tmed1 Tmed10 Tmed2 Tmed3 Tmed4 Tmed5 Tmed6 Tmed7 Tmed8 Tmed9 Tmeff1 Tmeff2 Tmem100 Tmem101 Tmem102 Tmem106a Tmem106b
Tmem106c Tmem107 Tmem108 Tmem109 Tmem11 Tmem115 Tmem116 Tmem117 Tmem119 Tmem120a Tmem120b Tmem121 Tmem121b Tmem123 Tmem125 Tmem126a Tmem126b Tmem127 Tmem128 Tmem129 Tmem130 Tmem131 Tmem131l Tmem132a Tmem132b
Tmem132c Tmem132d Tmem132e Tmem135 Tmem138 Tmem140 Tmem141 Tmem143 Tmem144 Tmem145 Tmem147 Tmem14a Tmem14c Tmem150a Tmem150b Tmem150c Tmem151a Tmem151b Tmem154 Tmem156 Tmem158 Tmem160 Tmem161a Tmem161b Tmem163
Tmem164 Tmem165 Tmem167 Tmem167b Tmem168 Tmem169 Tmem170 Tmem170b Tmem171 Tmem174 Tmem175 Tmem176a Tmem176b Tmem177 Tmem178 Tmem178b Tmem179 Tmem179b Tmem18 Tmem181a Tmem183a Tmem184a Tmem184b Tmem184c Tmem185a
Tmem185b Tmem186 Tmem19 Tmem190 Tmem191 Tmem192 Tmem196 Tmem198 Tmem198b Tmem200a Tmem200b Tmem200c Tmem201 Tmem202 Tmem203 Tmem204 Tmem205 Tmem208 Tmem209 Tmem210 Tmem212 Tmem214 Tmem215 Tmem216 Tmem217
Tmem217b Tmem218 Tmem219 Tmem220 Tmem221 Tmem222 Tmem223 Tmem229a Tmem229b Tmem230 Tmem231 Tmem232 Tmem233 Tmem234 Tmem235 Tmem237 Tmem238 Tmem238l Tmem239 Tmem240 Tmem242 Tmem243 Tmem245 Tmem247 Tmem248
Tmem25 Tmem252 Tmem253 Tmem255a Tmem255b Tmem256 Tmem258 Tmem259 Tmem26 Tmem260 Tmem263 Tmem265 Tmem266 Tmem267 Tmem268 Tmem269 Tmem270 Tmem271rt Tmem273 Tmem275 Tmem278 Tmem33 Tmem35b Tmem37 Tmem38a
Tmem38b Tmem39a Tmem39b Tmem40 Tmem41b Tmem42 Tmem43 Tmem44 Tmem45a Tmem45b Tmem47 Tmem50a Tmem50b Tmem51 Tmem52 Tmem52b Tmem53 Tmem54 Tmem59 Tmem59l Tmem60 Tmem62 Tmem63a Tmem63b Tmem63c
Tmem64 Tmem65 Tmem67 Tmem68 Tmem69 Tmem70 Tmem71 Tmem72 Tmem74 Tmem74b Tmem79 Tmem80 Tmem82 Tmem86a Tmem86b Tmem87a Tmem87b Tmem88 Tmem8b Tmem9 Tmem91 Tmem94 Tmem95 Tmem97 Tmem98
Tmem9b Tmf1 Tmie Tmigd1 Tmigd3 Tmod1 Tmod2 Tmod3 Tmod4 Tmpo Tmppe Tmprss12 Tmprss2 Tmprss3 Tmprss4 Tmprss5 Tmprss6 Tmprss7 Tmprss9 Tmsb10 Tmsb4x Tmt1a Tmt1a3 Tmt1b Tmtc1
Tmtc2 Tmtc3 Tmtc4 Tmub1 Tmub2 Tmx1 Tmx2 Tmx3 Tmx4 Tnc Tnf Tnfaip1 Tnfaip2 Tnfaip3 Tnfaip6 Tnfaip8 Tnfaip8l1 Tnfaip8l2 Tnfaip8l3 Tnfrsf10b Tnfrsf11a Tnfrsf11b Tnfrsf12a Tnfrsf13b Tnfrsf13c
Tnfrsf14 Tnfrsf18 Tnfrsf19 Tnfrsf1a Tnfrsf1b Tnfrsf21 Tnfrsf22 Tnfrsf23 Tnfrsf25 Tnfrsf26 Tnfrsf4 Tnfrsf8 Tnfrsf9 Tnfsf10 Tnfsf11 Tnfsf12 Tnfsf13 Tnfsf13b Tnfsf14 Tnfsf18 Tnfsf4 Tnfsf8 Tnfsf9 Tnfsfm13 Tnik
Tnip1 Tnip2 Tnip3 Tnk1 Tnk2 Tnks Tnks2 Tnnc2 Tnni1 Tnni2 Tnni3 Tnni3k Tnnt1 Tnnt2 Tnnt3 Tnp2 Tnpo1 Tnpo2 Tnpo3 Tnr Tnrc18 Tnrc6a Tnrc6b Tnrc6c Tns1
Tns2 Tns3 Tns4 Tnxb Tob1 Tob2 Toe1 Togaram1 Togaram2 Tollip Tom1 Tom1l1 Tom1l2 Tomm20 Tomm20l Tomm22 Tomm34 Tomm40 Tomm40l Tomm5 Tomm6 Tomm7 Tomm70a Tomt Top1
Top1mt Top2a Top2b Top3a Top3b Top6bl Topaz1 Topbp1 Topors Tor1a Tor1aip1 Tor1aip2 Tor1b Tor2a Tor3a Tor4a Tox Tox2 Tox3 Tox4 Tp63 Tpbg Tpcn1 Tpcn2 Tpd52
Tpd52l1 Tpd52l2 Tpgs1 Tpgs2 Tph1 Tph2 Tpi1 Tpk1 Tpm1 Tpm2 Tpm3 Tpm4 Tpmt Tpo Tpp1 Tpp2 Tppp Tppp2 Tppp3 Tpr Tpra1 Tprg1 Tprg1l Tprkb Tprn
Tpsab1 Tpsg1 Tpst1 Tpst2 Tpt1 Tpx2 Tra2a Tra2b Trabd Trabd2b Tradd Traf1 Traf2 Traf3 Traf3ip2 Traf3ip3 Traf4 Traf5 Traf6 Traf7 Trafd1 Traip Traj11 Traj18 Traj19
Traj2 Traj23 Traj24 Traj27 Traj28 Traj29 Traj3 Traj32 Traj33 Traj34 Traj35 Traj38 Traj39 Traj41 Traj42 Traj52 Traj53 Traj6 Traj7 Trak1 Trak2 Tram1 Tram1l1 Tram2 Trank1
Trap1 Trappc1 Trappc10 Trappc11 Trappc12 Trappc13 Trappc14 Trappc2 Trappc2b Trappc2l Trappc3 Trappc3l Trappc4 Trappc5 Trappc6a Trappc6b Trappc8 Trappc9 Trarg1 Trav10d Trav10n Trav12-1 Trav12-2 Trav13-2 Trav13-4-dv7
Trav13-5 Trav13d-4 Trav13n-4 Trav16 Trav16d-dv11 Trav16n Trav17 Trav19 Trav23 Trav3-4 Trav4-3 Trav4-4-dv10 Trav5-4 Trav6-4 Trav6d-3 Trav6d-4 Trav6n-6 Trav7n-4 Trav8d-2 Trav8n-2 Trav9-2 Trbc2 Trbj1-3 Trbj1-4 Trbj1-5
Trbj2-7 Trbv1 Trbv12-1 Trbv12-2 Trbv15 Trbv16 Trbv2 Trbv21 Trbv23 Trbv3 Trbv31 Trdj1 Trdmt1 Trdn Trdv2-1 Trdv2-2 Trdv5 Trem1 Trem2 Trem3 Treml2 Treml4 Treml6 Trex1 Trex2
Trf Trgv6 Trgv7 Trh Trhde Trhr Trhr2 Triap1 Trib1 Trib2 Trib3 Tril Trim11 Trim12a Trim12c Trim13 Trim14 Trim15 Trim16 Trim17 Trim2 Trim21 Trim23 Trim24 Trim25
Trim26 Trim27 Trim28 Trim29 Trim3 Trim30a Trim30b Trim30d Trim32 Trim34a Trim34b Trim35 Trim36 Trim37 Trim39 Trim40 Trim41 Trim44 Trim45 Trim46 Trim47 Trim52 Trim54 Trim56 Trim58
Trim59 Trim6 Trim62 Trim63 Trim65 Trim66 Trim67 Trim68 Trim69 Trim7 Trim71 Trim72 Trim8 Trim80 Trim9 Trio Triobp Trip10 Trip11 Trip12 Trip13 Trip4 Trip6 Triqk Trir
Trit1 Trmo Trmt1 Trmt10a Trmt10b Trmt10c Trmt11 Trmt112 Trmt13 Trmt1l Trmt2a Trmt2b Trmt44 Trmt5 Trmt6 Trmt61a Trmt9b Trmu Trnau1ap Trnp1 Trnt1 Tro Troap Trp53 Trp53bp1
Trp53bp2 Trp53i11 Trp53i13 Trp53inp1 Trp53inp2 Trp53rka Trp53rkb Trp53tg5 Trp73 Trpa1 Trpc1 Trpc2 Trpc3 Trpc4 Trpc4ap Trpc5 Trpc6 Trpc7 Trpm1 Trpm2 Trpm3 Trpm4 Trpm5 Trpm6 Trpm7
Trpm8 Trps1 Trpt1 Trpv1 Trpv2 Trpv3 Trpv4 Trpv5 Trrap Trub1 Trub2 Tsacc Tsc1 Tsc2 Tsc22d1 Tsc22d2 Tsc22d3 Tsc22d4 Tsen15 Tsen2 Tsen34 Tsen54 Tsfm Tsg101 Tsga10
Tsga10ip Tshb Tshr Tshz1 Tshz2 Tshz3 Tsku Tsn Tsnax Tsnaxip1 Tspan1 Tspan11 Tspan12 Tspan13 Tspan14 Tspan15 Tspan17 Tspan18 Tspan2 Tspan3 Tspan31 Tspan32 Tspan33 Tspan4 Tspan5
Tspan6 Tspan7 Tspan9 Tspear Tspo Tspo2 Tspoap1 Tspyl1 Tspyl2 Tspyl3 Tspyl4 Tspyl5 Tsr1 Tsr2 Tsr3 Tssc4 Tssk1b Tssk2 Tssk3 Tssk4 Tssk5 Tssk6 Tst Tstd1 Tstd2
Tstd3 Ttbk1 Ttbk2 Ttc1 Ttc12 Ttc13 Ttc14 Ttc16 Ttc17 Ttc19 Ttc21a Ttc21b Ttc22 Ttc23 Ttc23l Ttc24 Ttc27 Ttc28 Ttc29 Ttc3 Ttc32 Ttc33 Ttc34 Ttc36 Ttc38
Ttc39a Ttc39b Ttc39c Ttc39d Ttc4 Ttc41 Ttc5 Ttc6 Ttc7 Ttc7b Ttc8 Ttc9 Ttc9b Ttc9c Ttf1 Ttf2 Tti1 Tti2 Ttk Ttl Ttll1 Ttll10 Ttll11 Ttll12 Ttll13
Ttll3 Ttll4 Ttll5 Ttll6 Ttll7 Ttll8 Ttll9 Ttn Ttpa Ttpal Ttyh1 Ttyh2 Ttyh3 Tub Tuba1a Tuba1b Tuba1c Tuba3a Tuba4a Tuba8 Tubb1 Tubb2a Tubb2b Tubb3 Tubb4a
Tubb4b Tubb5 Tubb6 Tubd1 Tube1 Tubg1 Tubg2 Tubgcp2 Tubgcp3 Tubgcp4 Tubgcp5 Tubgcp6 Tufm Tuft1 Tulp1 Tulp2 Tulp3 Tulp4 Tunar Tusc1 Tusc2 Tusc3 Tut1 Tut4 Tut7
Tvp23a Tvp23b Twf1 Twf2 Twist1 Twnk Twsg1 Txlna Txlnb Txlng Txn1 Txn2 Txndc11 Txndc12 Txndc15 Txndc16 Txndc17 Txndc5 Txndc9 Txnip Txnl1 Txnl4a Txnl4b Txnrd1 Txnrd2
Txnrd3 Tyms Tyr Tyro3 Tyrobp Tysnd1 Tyw1 Tyw2 Tyw3 Tyw5 Tzmp1 U2af1 U2af1l4 U2af2 U2surp U90926 Uaca Uap1 Uap1l1 Uba1 Uba2 Uba3 Uba5 Uba52 Uba6
Uba7 Ubac1 Ubac2 Ubald1 Ubald2 Ubap1 Ubap2 Ubap2l Ubash3a Ubash3b Ubb Ubc Ubd Ube2a Ube2b Ube2c Ube2d1 Ube2d2a Ube2d2b Ube2d3 Ube2e1 Ube2e2 Ube2e3 Ube2f Ube2g1
Ube2g2 Ube2h Ube2i Ube2j1 Ube2j2 Ube2k Ube2l3 Ube2l6 Ube2m Ube2n Ube2o Ube2q1 Ube2q2 Ube2q2l Ube2ql1 Ube2r2 Ube2s Ube2t Ube2u Ube2v1 Ube2v2 Ube2w Ube2z Ube3a Ube3b
Ube3c Ube3d Ube4a Ube4b Ubfd1 Ubl3 Ubl4a Ubl5 Ubl7 Ublcp1 Ubn1 Ubn2 Ubox5 Ubp1 Ubqln1 Ubqln2 Ubqln4 Ubr1 Ubr2 Ubr3 Ubr4 Ubr5 Ubr7 Ubtd1 Ubtd2
Ubtfl1 Ubxn1 Ubxn10 Ubxn11 Ubxn2a Ubxn2b Ubxn4 Ubxn6 Ubxn7 Ubxn8 Uchl1 Uchl3 Uchl4 Uchl5 Uck1 Uck2 Uckl1 Ucn Ucp1 Ucp2 Uevld Ufc1 Ufd1 Ufl1 Ufm1
Ufsp1 Ufsp2 Ugcg Ugdh Uggt1 Uggt2 Ugp2 Ugt1a1 Ugt1a10 Ugt1a2 Ugt1a5 Ugt1a6a Ugt1a6b Ugt1a8 Ugt3a1 Ugt8a Uhmk1 Uhrf1 Uhrf2 Uimc1 Ulbp1 Ulk1 Ulk2 Ulk3 Ulk4
Umad1 Umodl1 Umps Unc119 Unc119b Unc13a Unc13b Unc13c Unc13d Unc45a Unc45b Unc50 Unc5a Unc5b Unc5c Unc5cl Unc5d Unc79 Unc80 Unc93b1 Uncx Ung Unk Unkl Upb1
Upf1 Upf2 Upf3a Upf3b Upk1a Upk1b Upk2 Upk3a Upk3bl Upp1 Upp2 Uprt Uqcc1 Uqcc2 Uqcc3 Uqcc4 Uqcc5 Uqcc6 Uqcr10 Uqcr11 Uqcrb Uqcrc1 Uqcrc2 Uqcrfs1 Uqcrh
Uqcrq Urah Urb1 Urb2 Urgcp Uri1 Urm1 Urod Uros Usb1 Use1 Usf1 Usf2 Usf3 Ush1c Ush1g Ush2a Ushbp1 Uso1 Usp1 Usp10 Usp11 Usp12 Usp13 Usp14
Usp15 Usp16 Usp18 Usp19 Usp2 Usp20 Usp21 Usp22 Usp24 Usp25 Usp27x Usp28 Usp29 Usp3 Usp30 Usp31 Usp32 Usp33 Usp34 Usp35 Usp36 Usp37 Usp38 Usp39 Usp4
Usp40 Usp42 Usp43 Usp44 Usp45 Usp46 Usp47 Usp48 Usp49 Usp5 Usp50 Usp51 Usp53 Usp54 Usp6nl Usp8 Usp9x Uspl1 Ust Utf1 Utp11 Utp14a Utp14b Utp15 Utp18
Utp20 Utp23 Utp25 Utp3 Utp4 Utp6 Uts2b Uvrag Uvssa Uxs1 Uxt Vac14 Vamp1 Vamp2 Vamp3 Vamp4 Vamp5 Vamp8 Vangl1 Vangl2 Vapa Vapb Vars1 Vars2 Vash1
Vash2 Vasn Vasp Vat1 Vat1l Vav1 Vav2 Vav3 Vax1 Vax2 Vbp1 Vcam1 Vcan Vcf1 Vcf2 Vcl Vcp Vcpip1 Vcpkmt Vdac1 Vdac2 Vdac3 Vdr Vegfa Vegfb
Vegfc Vegfd Veph1 Vezf1 Vezt Vgf Vgll2 Vgll3 Vgll4 Vhl Vil1 Vill Vim Vip Vipas39 Vipr1 Vipr2 Virma Vit Vkorc1 Vkorc1l1 Vldlr Vma12 Vma21 Vma22
Vmac Vmn1r1 Vmn1r175 Vmn1r21 Vmn1r226 Vmn1r232 Vmn1r235 Vmn1r4 Vmn1r40 Vmn1r46 Vmn1r53 Vmn1r66 Vmn1r77 Vmn1r8 Vmn1r86 Vmn1r87 Vmn2r108 Vmn2r17 Vmn2r23 Vmn2r87 Vmp1 Vnn1 Vnn3 Vopp1 Vpreb1a
Vpreb1b Vpreb3 Vps11 Vps13a Vps13b Vps13c Vps13d Vps16 Vps18 Vps25 Vps26a Vps26b Vps26c Vps28 Vps29 Vps33a Vps33b Vps35 Vps35l Vps36 Vps37a Vps37b Vps37c Vps37d Vps39
Vps45 Vps4a Vps4b Vps50 Vps51 Vps52 Vps53 Vps54 Vps72 Vps8 Vps9d1 Vrk1 Vrk2 Vrk3 Vrtn Vsig10 Vsig10l Vsig2 Vsig8 Vsir Vsnl1 Vstm2a Vstm2b Vstm2l Vstm4
Vstm5 Vsx1 Vsx2 Vta1 Vtcn1 Vti1a Vti1b Vtn Vwa1 Vwa2 Vwa3a Vwa3b Vwa5a Vwa5b1 Vwa5b2 Vwa7 Vwa8 Vwc2 Vwc2l Vwce Vwf Vxn Wac Wapl Wars1
Wars2 Was Wasf1 Wasf2 Wasf3 Washc1 Washc2 Washc3 Washc4 Washc5 Wasl Wbp1 Wbp11 Wbp1l Wbp2 Wbp2nl Wbp4 Wdcp Wdfy1 Wdfy2 Wdfy3 Wdfy4 Wdhd1 Wdpcp Wdr1
Wdr11 Wdr12 Wdr13 Wdr17 Wdr18 Wdr19 Wdr24 Wdr25 Wdr26 Wdr27 Wdr3 Wdr31 Wdr33 Wdr35 Wdr36 Wdr37 Wdr38 Wdr4 Wdr41 Wdr43 Wdr44 Wdr45 Wdr45b Wdr46 Wdr47
Wdr48 Wdr49 Wdr5 Wdr53 Wdr54 Wdr55 Wdr59 Wdr5b Wdr6 Wdr62 Wdr64 Wdr7 Wdr70 Wdr72 Wdr73 Wdr74 Wdr75 Wdr76 Wdr77 Wdr81 Wdr82 Wdr83 Wdr83os Wdr86 Wdr89
Wdr90 Wdr91 Wdr93 Wdr95 Wdsub1 Wdtc1 Wee1 Wee2 Wfdc1 Wfdc10 Wfdc13 Wfdc15b Wfdc17 Wfdc2 Wfdc21 Wfdc3 Wfdc5 Wfdc6a Wfdc6b Wfdc8 Wfdc9 Wfikkn1 Wfikkn2 Wfs1 Whamm
Whr1 Whrn Wif1 Wipf1 Wipf2 Wipf3 Wipi1 Wipi2 Wiz Wls Wnk1 Wnk2 Wnk4 Wnt1 Wnt10a Wnt10b Wnt11 Wnt16 Wnt2 Wnt2b Wnt3 Wnt3a Wnt4 Wnt5a Wnt5b
Wnt6 Wnt7a Wnt7b Wnt8a Wnt9a Wnt9b Wrap53 Wrap73 Wrn Wrnip1 Wsb1 Wsb2 Wscd1 Wscd2 Wtap Wtip Wwc1 Wwc2 Wwox Wwp1 Wwp2 Wwtr1 Xab2 Xaf1 Xbp1
Xdh Xiap Xirp1 Xk Xkr4 Xkr5 Xkr6 Xkr7 Xkr8 Xkrx Xlr4a Xlr4c Xndc1 Xntrpc Xpa Xpc Xpnpep1 Xpnpep2 Xpnpep3 Xpo1 Xpo4 Xpo5 Xpo6 Xpo7 Xpot
Xpr1 Xrcc1 Xrcc2 Xrcc3 Xrcc4 Xrcc5 Xrcc6 Xrn1 Xrn2 Xrra1 Xtbd1 Xxylt1 Xylb Xylt1 Xylt2 Yae1d1 Yaf2 Yap1 Yars1 Yars2 Ybey Ybx1 Ybx2 Ybx3 Ydjc
Yeats2 Yeats4 Yes1 Yif1a Yif1b Yipf1 Yipf2 Yipf3 Yipf4 Yipf5 Yipf6 Yipf7 Yjefn3 Yju2 Yju2b Ykt6 Ylpm1 Yme1l1 Yod1 Ypel1 Ypel2 Ypel3 Ypel4 Ypel5 Yrdc
Ythdc1 Ythdf1 Ythdf2 Ythdf3 Ywhab Ywhae Ywhag Ywhah Ywhaq Ywhaz Yy1 Yy2 Zan Zap70 Zar1 Zbbx Zbed3 Zbed4 Zbed6 Zbp1 Zbtb1 Zbtb10 Zbtb11 Zbtb12 Zbtb14
Zbtb16 Zbtb17 Zbtb18 Zbtb2 Zbtb20 Zbtb21 Zbtb22 Zbtb24 Zbtb25 Zbtb26 Zbtb3 Zbtb32 Zbtb33 Zbtb34 Zbtb35 Zbtb37 Zbtb38 Zbtb39 Zbtb4 Zbtb40 Zbtb41 Zbtb42 Zbtb43 Zbtb44 Zbtb45
Zbtb46 Zbtb47 Zbtb48 Zbtb49 Zbtb5 Zbtb6 Zbtb7a Zbtb7b Zbtb7c Zbtb8a Zbtb8b Zbtb8os Zbtb9 Zc2hc1a Zc2hc1c Zc3h10 Zc3h11a Zc3h11d Zc3h12a Zc3h12b Zc3h12c Zc3h12d Zc3h13 Zc3h14 Zc3h15
Zc3h18 Zc3h3 Zc3h4 Zc3h6 Zc3h7a Zc3h8 Zc3hav1 Zc3hav1l Zc3hc1 Zc4h2 Zcchc10 Zcchc12 Zcchc14 Zcchc17 Zcchc18 Zcchc2 Zcchc24 Zcchc3 Zcchc4 Zcchc7 Zcchc8 Zcchc9 Zcrb1 Zcwpw1 Zdbf2
Zdhhc1 Zdhhc12 Zdhhc13 Zdhhc14 Zdhhc16 Zdhhc17 Zdhhc18 Zdhhc19 Zdhhc2 Zdhhc20 Zdhhc21 Zdhhc22 Zdhhc23 Zdhhc24 Zdhhc3 Zdhhc4 Zdhhc5 Zdhhc6 Zdhhc7 Zdhhc8 Zdhhc9 Zeb1 Zeb2 Zer1 Zfand1
Zfand2a Zfand2b Zfand3 Zfand4 Zfand5 Zfas1 Zfat Zfc3h1 Zfhx2 Zfhx3 Zfhx4 Zfp1 Zfp1003 Zfp1004 Zfp1006 Zfp1007 Zfp1008 Zfp101 Zfp105 Zfp106 Zfp109 Zfp11 Zfp110 Zfp111 Zfp112
Zfp113 Zfp114 Zfp119a Zfp119b Zfp12 Zfp120 Zfp128 Zfp13 Zfp141 Zfp142 Zfp143 Zfp146 Zfp148 Zfp157 Zfp169 Zfp174 Zfp180 Zfp182 Zfp184 Zfp185 Zfp189 Zfp2 Zfp202 Zfp207 Zfp212
Zfp213 Zfp217 Zfp219 Zfp229 Zfp235 Zfp236 Zfp239 Zfp24 Zfp248 Zfp251 Zfp26 Zfp260 Zfp263 Zfp266 Zfp267 Zfp268 Zfp27 Zfp273 Zfp275 Zfp276 Zfp277 Zfp28 Zfp280b Zfp280c Zfp280d
Zfp281 Zfp282 Zfp286 Zfp287 Zfp292 Zfp296 Zfp3 Zfp30 Zfp300 Zfp316 Zfp318 Zfp319 Zfp322a Zfp324 Zfp326 Zfp329 Zfp334 Zfp335 Zfp341 Zfp345 Zfp346 Zfp35 Zfp354a Zfp354b Zfp354c
Zfp358 Zfp36 Zfp362 Zfp365 Zfp366 Zfp367 Zfp369 Zfp36l1 Zfp36l2 Zfp37 Zfp382 Zfp383 Zfp384 Zfp385a Zfp385b Zfp385c Zfp386 Zfp39 Zfp395 Zfp397 Zfp398 Zfp40 Zfp407 Zfp408 Zfp41
Zfp410 Zfp414 Zfp420 Zfp422 Zfp423 Zfp426 Zfp428 Zfp429 Zfp438 Zfp442 Zfp444 Zfp446 Zfp451 Zfp454 Zfp455 Zfp456 Zfp457 Zfp458 Zfp459 Zfp46 Zfp462 Zfp467 Zfp472 Zfp473 Zfp474
Zfp488 Zfp493 Zfp503 Zfp507 Zfp51 Zfp511 Zfp512 Zfp512b Zfp513 Zfp516 Zfp518a Zfp518b Zfp521 Zfp523 Zfp524 Zfp526 Zfp532 Zfp536 Zfp54 Zfp541 Zfp551 Zfp553 Zfp558 Zfp560 Zfp563
Zfp566 Zfp568 Zfp57 Zfp574 Zfp575 Zfp579 Zfp58 Zfp580 Zfp583 Zfp592 Zfp593 Zfp593os Zfp595 Zfp597 Zfp598 Zfp599 Zfp60 Zfp600 Zfp605 Zfp606 Zfp607a Zfp607b Zfp608 Zfp609 Zfp61
Zfp612 Zfp617 Zfp618 Zfp619 Zfp62 Zfp622 Zfp623 Zfp628 Zfp629 Zfp637 Zfp638 Zfp639 Zfp64 Zfp641 Zfp644 Zfp646 Zfp647 Zfp648 Zfp65 Zfp652 Zfp653 Zfp655 Zfp658 Zfp661 Zfp663
Zfp664 Zfp667 Zfp668 Zfp672 Zfp677 Zfp68 Zfp683 Zfp687 Zfp688 Zfp689 Zfp69 Zfp691 Zfp692 Zfp696 Zfp697 Zfp7 Zfp703 Zfp704 Zfp706 Zfp707 Zfp708 Zfp709 Zfp710 Zfp711 Zfp712
Zfp715 Zfp719 Zfp729a Zfp729b Zfp735 Zfp738 Zfp74 Zfp740 Zfp746 Zfp747 Zfp747l1 Zfp748 Zfp750 Zfp758 Zfp759 Zfp760 Zfp763 Zfp764 Zfp764l1 Zfp768 Zfp770 Zfp771 Zfp773 Zfp777 Zfp784
Zfp786 Zfp787 Zfp788 Zfp790 Zfp791 Zfp799 Zfp800 Zfp804a Zfp804b Zfp808 Zfp809 Zfp81 Zfp810 Zfp811 Zfp819 Zfp82 Zfp820 Zfp821 Zfp825 Zfp827 Zfp830 Zfp831 Zfp839 Zfp84 Zfp846
Zfp85 Zfp850 Zfp853 Zfp865 Zfp866 Zfp867 Zfp868 Zfp87 Zfp871 Zfp872 Zfp874a Zfp879 Zfp882 Zfp9 Zfp90 Zfp91 Zfp92 Zfp93 Zfp932 Zfp933 Zfp935 Zfp936 Zfp937 Zfp938 Zfp94
Zfp940 Zfp941 Zfp942 Zfp943 Zfp944 Zfp945 Zfp946 Zfp947 Zfp948 Zfp949 Zfp950 Zfp952 Zfp953 Zfp954 Zfp956 Zfp957 Zfp958 Zfp959 Zfp960 Zfp961 Zfp963 Zfp964 Zfp970 Zfp971 Zfp974
Zfp975 Zfp976 Zfp977 Zfp982 Zfp984 Zfp988 Zfp989 Zfp990 Zfp992 Zfp994 Zfp995 Zfp998 Zfpl1 Zfpm1 Zfpm2 Zfr Zfr2 Zfx Zfyve1 Zfyve16 Zfyve19 Zfyve21 Zfyve26 Zfyve27 Zfyve28
Zfyve9 Zg16 Zglp1 Zgpat Zgrf1 Zhx1 Zhx2 Zhx3 Zic1 Zic3 Zic4 Zic5 Zik1 Zim1 Zkscan1 Zkscan14 Zkscan16 Zkscan17 Zkscan2 Zkscan3 Zkscan4 Zkscan5 Zkscan6 Zkscan7 Zkscan8
Zmat1 Zmat2 Zmat3 Zmat4 Zmat5 Zmiz1 Zmiz2 Zmpste24 Zmym1 Zmym2 Zmym3 Zmym4 Zmym5 Zmym6 Zmynd10 Zmynd11 Zmynd12 Zmynd15 Zmynd19 Zmynd8 Znfx1 Zng1 Znhit1 Znhit2 Znhit3
Znhit6 Znrd2 Znrf1 Znrf2 Znrf3 Znrf4 Zp1 Zp2 Zp3 Zp3r Zpbp Zpbp2 Zpld1 Zpld2 Zpr1 Zranb1 Zranb2 Zranb3 Zrsr2 Zrsr2-ps1 Zscan10 Zscan12 Zscan2 Zscan20 Zscan21
Zscan22 Zscan25 Zscan26 Zscan29 Zscan5b Zswim1 Zswim2 Zswim3 Zswim4 Zswim5 Zswim6 Zswim7 Zswim8 Zswim9 Zup1 Zw10 Zwilch Zwint Zxdc Zyg11a Zyg11b Zyx Zzef1 Zzz3
